Organism: Canis lupus familiaris
Source: Gene Ontology annotations
Aspect: molecular function
Evidence codes: IBA biological aspect of ancestor; IEA electronic annotation; ISS sequence or structural similarity

Genes annotated directly (5):
- ND2: enables, IEA; ISS; IBA
- ND3: enables, IEA; ISS; IBA
- NDUFS1: contributes to, IBA; IEA | enables, IEA
- NDUFS7: enables, IEA; IBA
- NDUFS2: contributes to, IBA; IEA | enables, IEA

Genes annotated directly: enables, IEA (7):
NDUFV1 NDUFA10 NDUFS3 NDUFS8 NDUFB7 NDUFV2 A0A8I3NVJ4

Genes annotated directly: enables, IEA; ISS (5):
ND1, ND4, ND4L, ND5, ND6

GO term: NADH dehydrogenase (ubiquinone) activity
Catalysis of the reaction: NADH + ubiquinone + 5 H+(in) = NAD+ + ubiquinol + 4 H+(out).
Identifier: GO:0008137
Synonyms: ubiquinone reductase activity
Parent terms: is a NADH dehydrogenase activity; is a electron transfer activity; is a proton transmembrane transporter activity; is a oxidoreduction-driven active transmembrane transporter activity; is a oxidoreductase activity, acting on NAD(P)H, quinone or similar compound as acceptor; is a active monoatomic ion transmembrane transporter activity
